Organism: Homo sapiens
Source: miEAA, miRPathDB GO Molecular function mature

microRNAs (6):
- hsa-miR-26a-1-3p
- hsa-miR-26a-2-3p
- hsa-miR-335-5p
- hsa-miR-4641
- hsa-miR-4776-5p
- hsa-miR-6731-3p

microRNA set: chloride transmembrane transporter activity
